Organism: Homo sapiens
Source: miEAA, HMDD precursor

microRNAs (28):
- hsa-let-7a-5p
- hsa-let-7b
- hsa-let-7c
- hsa-let-7f-5p
- hsa-mir-10a
- hsa-mir-10b
- hsa-mir-1244-1
- hsa-mir-141
- hsa-mir-181c
- hsa-mir-182
- hsa-mir-191
- hsa-mir-200b
- hsa-mir-205
- hsa-mir-21
- hsa-mir-22
- hsa-mir-330
- hsa-mir-33b
- hsa-mir-3916
- hsa-mir-423
- hsa-mir-4274
- hsa-mir-429
- hsa-mir-431
- hsa-mir-4784
- hsa-mir-4795
- hsa-mir-488
- hsa-mir-520b
- hsa-mir-664a
- hsa-mir-96

microRNA set: Carcinoma, Urothelial, Upper Tract
